# TMEM128

Organism: Homo sapiens
Source: Enrichr library BioPlex 2017
Set type: proteins that physically interact with the named protein or belong to its complex
Resource: http://bioplex.hms.harvard.edu/

Genes (18):
ABCC4, APOB, ARL6IP5, BCS1L, CD47, FUNDC2, HDGFL3, PLSCR1, RABAC1, REEP5, REEP6, RTN2, RTN4, SLC44A1, SMARCA1, SOAT1, TM2D3, TMEM208
